GO term: priRNA 3'-end processing
Species: Rattus norvegicus
Database: Gene Ontology annotations
Description: The process of forming the mature 3' end of a priRNA molecule.
Identifier: GO:1990431
Synonyms: primal small RNA 3'-end processing; priRNA 3' end processing
Parent terms: is a regulatory ncRNA 3'-end processing
Aspect: biological process
Evidence codes: IBA biological aspect of ancestor

Genes annotated directly (2):
- Parn (poly(A)-specific ribonuclease): involved in, IBA
- Pnldc1 (PARN like ribonuclease domain containing exonuclease 1): involved in, IBA
